# Sharp syndrome

Organism: Homo sapiens
Source: Enrichr library Rare Diseases GeneRIF Gene Lists
Set type: genes associated with a disease
Resource: https://www.ncbi.nlm.nih.gov/gene/about-generif

Genes (83):
ADAMTS13 ADH1B ADH1C ADIPOQ ADRB3 AIRE ANXA5 APCS ATP5F1A BDNF BLM BMI1 BRAF C4A C4B CCDC174 CD40LG CDKL5 COL18A1 CTNNB1 DGCR8 EFEMP2 ELP4 FGD1 FGF23
FLT3LG FMR1 GATA3 GSTP1 GTF2I HFE HLA-A HLA-B HLA-C HLA-DRB1 HLA-DRB4 HMOX1 HNRNPD HSPD1 IDS IGF1 IGFBP3 IL10 LAIR1 LOXL1 MAPT MFAP4 MICA MLH1 MSH2
MSH6 MUC1 NF1 NFKB2 NSDHL PEX16 PPARG PRDM9 PREPL PRNP RETNLB SCGB1A1 SERPINH1 SHANK3 SLC19A3 SLC35A3 SNRNP70 SNRPD3 TACR1 TCF7L2 TGFB1 TNF TNFRSF1B TNFSF13 TNFSF13B
TRB TREX1 TRPC3 TSC1 VDAC1 WT1 WWTR1 YAP1
